late-onset Parkinson disease
Homo sapiens, GenCC gene-disease validity submissions

Identifier: MONDO:0008199

Genes (2):
- MAPT (microtubule associated protein tau): strong (autosomal dominant, Genomics England PanelApp); limited (unknown, Labcorp Genetics (formerly Invitae)) PMID:11906000 PMID:11911984
- GBA1 (glucosylceramidase beta 1): strong (autosomal dominant, Ambry Genetics); strong (autosomal dominant, Genomics England PanelApp); limited (autosomal dominant, Labcorp Genetics (formerly Invitae)) PMID:16790605 PMID:22118943
